TMEM116 (Homo sapiens): relations recorded in curated interaction databases

TMEM116 interacts with CLCN3 (BioGRID) [PMID 33961781]; LCN1 (BioGRID) [PMID 33961781]; NRP1 (BioGRID) [PMID 33961781]; PDZD8 (BioGRID) [PMID 33961781]; PPIA (BioGRID) [PMID 33961781]; RETSAT (BioGRID) [PMID 33961781].